Organism: Xenopus laevis
Source: Alliance of Genome Resources disease annotations
Evidence codes: IEA electronic annotation

Associated genes (1):
- csrp3.L (cysteine and glycine rich protein 3 L homeolog): implicated via orthology, IEA based on CSRP3 (Hsa)

Disease: dilated cardiomyopathy 1M
A dilated cardiomyopathy that has material basis in mutation in the CSRP3 gene on chromosome 11p15.
Identifier: DOID:0110449
Synonyms: CMD1M
Parent terms: is a monogenic disease; is a dilated cardiomyopathy
